# intellectual disability and myopathy syndrome

Organism: Mus musculus
Source: Alliance of Genome Resources disease annotations
Evidence codes: IEA electronic annotation

A syndrome characterized by global developmental delay with mildly impaired intellectual development, hypotonia, muscle weakness and fatigue, and abnormalities in brain white matter that has material basis in homozygous or compound heterozygous mutation in the ABCC9 gene on chromosome 12p12.

Associated genes (1):
- Abcc9 (ATP-binding cassette, sub-family C member 9): implicated via orthology, IEA based on ABCC9 (Hsa)

Identifier: DOID:0070600
Synonyms: ABCC9-related intellectual disability and myopathy; AIMS; IDMYS
Parent terms: is a intellectual disability; is a syndrome; is a Leukoencephalopathies; is a Muscle Hypotonia
